Organism: Mus musculus
Source: miEAA, NPInter mature

microRNAs (6):
mmu-miR-1930-5p mmu-miR-188-3p mmu-miR-141-3p mmu-miR-10a-3p mmu-miR-684 mmu-miR-10b-3p

microRNA set: Edem1
